# pancreatic adenocarcinoma

Organism: Rattus norvegicus
Source: Alliance of Genome Resources disease annotations
Evidence codes: IEA electronic annotation

A pancreatic carcinoma that derives from epithelial cells of glandular origin.

Associated genes (27):
- Adgrb1 (adhesion G protein-coupled receptor B1): marker via orthology, IEA based on ADGRB1 (Hsa)
- Akt3 (AKT serine/threonine kinase 3): marker via orthology, IEA based on AKT3 (Hsa)
- Ccnd1 (cyclin D1): marker via orthology, IEA based on CCND1 (Hsa)
- Cdk4 (cyclin-dependent kinase 4): implicated via orthology, IEA based on CDK4 (Hsa)
- Cdk6 (cyclin-dependent kinase 6): implicated via orthology, IEA based on CDK6 (Hsa)
- Cdkn2a (cyclin-dependent kinase inhibitor 2A): implicated via orthology, IEA based on CDKN2A (Hsa)
- Cdkn2b (cyclin-dependent kinase inhibitor 2B): implicated via orthology, IEA based on CDKN2A (Hsa)
- Cxcr4 (C-X-C motif chemokine receptor 4): implicated via orthology, IEA based on CXCR4 (Hsa)
- E2f1 (E2F transcription factor 1): implicated via orthology, IEA based on E2F1 (Hsa)
- Gstt1 (glutathione S-transferase theta 1): implicated via orthology, IEA based on GSTT1 (Hsa)
- Hrg (histidine-rich glycoprotein): marker via orthology, IEA based on HRG (Hsa)
- Hrgl1 (histidine-rich glycoprotein like 1): marker via orthology, IEA based on HRG (Hsa)
- Jak1 (Janus kinase 1): implicated via orthology, IEA based on JAK1 (Hsa)
- Map2k1 (mitogen activated protein kinase kinase 1): implicated via orthology, IEA based on MAP2K1 (Hsa) | marker via orthology, IEA based on MAP2K1 (Hsa)
- Mapk1 (mitogen activated protein kinase 1): marker via orthology, IEA based on MAPK1 (Hsa)
- Mapk10 (mitogen activated protein kinase 10): implicated via orthology, IEA based on MAPK10 (Hsa)
- Mapk8 (mitogen-activated protein kinase 8): marker via orthology, IEA based on MAPK8 (Hsa)
- Mapk9 (mitogen-activated protein kinase 9): implicated via orthology, IEA based on MAPK9 (Hsa)
- Nfkb1 (nuclear factor kappa B subunit 1): marker via orthology, IEA based on NFKB1 (Hsa)
- Plat (plasminogen activator, tissue type): marker via orthology, IEA based on PLAT (Hsa)
- Rac1 (Rac family small GTPase 1): implicated via orthology, IEA based on RAC1 (Hsa)
- Raf1 (Raf-1 proto-oncogene, serine/threonine kinase): implicated via orthology, IEA based on RAF1 (Hsa)
- Ralb (RAS like proto-oncogene B): implicated via orthology, IEA based on RALB (Hsa)
- Ralbp1 (ralA binding protein 1): implicated via orthology, IEA based on RALBP1 (Hsa)
- Ralbp1l1 (ralA binding protein 1 like 1): implicated via orthology, IEA based on RALBP1 (Hsa)
- Smad7 (SMAD family member 7): implicated via orthology, IEA based on SMAD7 (Hsa)
- Vegfc (vascular endothelial growth factor C): marker via orthology, IEA based on VEGFC (Hsa)

Further genes annotated to more specific terms (42):
Agr2, Akr7a2, Braf, Calr, Ccne1, Ccne2, Cd59b, Cfhr2l1, Eif5a, Eif5a2, Foxm1, Fubp1, Glipr2, Got1, Hras, Hrasl1, Hsc70-ps1, Hspa8, Hspa8-ps23, Kras, Mir155, Mir494, Nras, Pik3cg, Pik3r2,
Pld1, Ptprb, Ptprm, Rala, S100a8, Smad2, Smad4, Src, Tgfb1, Tgfb2, Tgfb3, Tgfbr1, Tp53, Tp63, Tp73, Vegfd, Vnn1

Identifier: DOID:4074
Synonyms: adenocarcinoma of the pancreas; pancreas adenocarcinoma
Parent terms: is a adenocarcinoma; is a pancreatic carcinoma
Child terms with annotated genes: pancreatic ductal adenocarcinoma (44); pancreatic acinar cell adenocarcinoma (2)
